Set: chemokine receptor binding
Species: Homo sapiens
Database: Harmonizome dataset GO Molecular Function Annotations 2015
Description: Interacting selectively and non-covalently with any chemokine receptor. (Gene Ontology, GO_0042379)
Link: http://amigo.geneontology.org/amigo/term/GO:0042379
Set type: molecular function

Genes (54):
CKLF, CXCL5, CCL19, STAT1, CCL1, CCL27, CCL18, CCL20, CCR2, CCL14, CXCL2, CCL5, CCL7, CCL15, PPBP, S100A14, XCL1, CCL21, CXCL14, TFF2, CXCL11, CXCL10, CCL22, CCL24, YARS1,
CCL2, CXCL16, PF4, CXCL13, CCL23, CCL13, XCL2, ITCH, CXCL8, CXCL9, CCL28, CCL8, CCL3, CCL26, CX3CL1, CXCL1, CXCL3, CXCL6, C5, CCL17, JAK1, CNIH4, STAT3, CCL25, CXCL12,
PF4V1, CCRL2, CCL16, CCL11
